# mitochondrial complex III deficiency nuclear type 1

Organism: Rattus norvegicus
Source: Alliance of Genome Resources disease annotations
Evidence codes: IEA electronic annotation

A mitochondrial complex III deficiency characterized by onset at birth of lactic acidosis, hypotonia, hypoglycemia, failure to thrive, encephalopathy, and delayed psychomotor development and that has material basis in homozygous or compound heterozygous mutation in the nuclear-encoded BCS1L gene on chromosome 2q35.

Associated genes (1):
- Bcs1l (BCS1 ubiquinol-cytochrome c reductase complex chaperone): implicated via orthology, IEA based on BCS1 (Sce), BCS1L (Hsa), Bcs1 (Dme), Bcs1l (Mmu)

Identifier: DOID:0080111
Synonyms: MC3DN1
Parent terms: is a mitochondrial complex III deficiency
